RBM22 (RNA binding motif protein 22) (part 5 of 6)
Homo sapiens, GTRD 20.06

Method: at least one ChIP-seq meta-cluster of the factor in the promoter, -1000 to +100 bp from the transcription start site

Bound genes, continued:
NEK4, NEK5, NEK6, NEK7, NEK8, NEK9, NELFA, NELFB, NELFCD, NELFE, NEMF, NEMP1, NEMP2, NEMP2-DT, NENF, NEPRO-AS1, NET1, NETO2, NEU1, NEU3, NEU4, NEURL2, NEURL3, NEURL4, NEXN,
NF1, NF2, NFAT5, NFATC1, NFATC2, NFATC2IP, NFATC2IP-AS1, NFATC3, NFATC4, NFE2, NFE2L1, NFE2L1-DT, NFE2L2, NFE2L3, NFE4, NFIA, NFIB, NFIC, NFIX, NFKB1, NFKB2, NFKBIA, NFKBIB, NFKBID, NFKBIL1,
NFKBIZ, NFRKB, NFS1, NFU1, NFX1, NFYA, NFYB, NFYC, NGDN, NGEF, NGLY1, NGRN, NHEJ1, NHERF1, NHERF2, NHLRC2, NHLRC3, NHP2, NHSL1, NHSL3, NIBAN1, NIBAN2, NIBAN3, NICN1, NICOL1,
NID2, NIF3L1, NIFK, NIFK-AS1, NIM1K, NIN, NINJ1, NINL, NIP7, NIPA1, NIPA2, NIPAL1, NIPAL3, NIPBL, NIPSNAP1, NIPSNAP2, NIPSNAP3A, NIPSNAP3B, NISCH, NIT1, NIT2, NKAIN1, NKAIN4, NKAPD1, NKAPP1,
NKIRAS1, NKIRAS2, NKPD1, NKRF, NKTR, NKX6-2, NKX6-3, NLE1, NLGN2, NLGN3, NLN, NLRP1, NLRX1, NMB, NMD3, NME1, NME1-NME2, NME2, NME3, NME4, NME6, NME7, NME9, NMNAT1, NMNAT3,
NMRAL1, NMRK2, NMT1, NMT2, NMU, NMUR1, NNT, NOA1, NOAZFP, NOB1, NOC2L, NOC3L, NOC4L, NOCT, NOD1, NOL10, NOL11, NOL12, NOL3, NOL4, NOL4L, NOL4L-DT, NOL6, NOL8, NOL9,
NOLC1, NOM1, NOMO3, NONO, NOP10, NOP14, NOP16, NOP2, NOP35P1, NOP53, NOP56, NOP58, NOP9, NOPCHAP1, NORAD, NOS1AP, NOS3, NOSIP, NOSTRIN, NOTCH2, NOTCH4, NOTUM, NOXA1, NOXO1, NPAS1,
NPAS2, NPAT, NPB, NPC1, NPC1L1, NPC2, NPDC1, NPHP1, NPHP3, NPHP3-AS1, NPHP4, NPHS1, NPIPP1, NPL, NPLOC4, NPM1, NPM2, NPM3, NPPB, NPR2, NPRL2, NPRL3, NPTN, NPW, NPY,
NQO1, NQO1-DT, NQO2, NQO2-AS1, NR0B2, NR1D1, NR1D2, NR1H2, NR1H3, NR1H4, NR1I3, NR2C1, NR2C2, NR2C2AP, NR2F1, NR2F1-AS1, NR2F2, NR2F2-AS1, NR2F6, NR3C1, NR3C2, NR4A1, NR4A2, NR5A2, NR6A1,
NRARP, NRAS, NRAV, NRBP1, NRBP2, NRDC, NRDE2, NREP, NREPP2, NRF1, NRG2, NRIP1, NRIP3, NRIP3-DT, NRL, NRM, NRN1, NRN1L, NRROS, NRSN2, NRSN2-AS1, NRXN2, NSA2, NSD1, NSD2,
NSD3, NSDHL, NSFL1C, NSG2, NSL1, NSMAF, NSMCE1, NSMCE1-DT, NSMCE2, NSMCE4A, NSMF, NSRP1, NSUN2, NSUN3, NSUN4, NSUN5, NSUN5P1, NSUN6, NT5C, NT5C2, NT5C3A, NT5C3B, NT5DC1, NT5DC2, NT5DC3,
NTAN1, NTAQ1, NTHL1, NTMT1, NTPCR, NTRK3, NUB1, NUBP1, NUBP2, NUBPL, NUCB1, NUCB1-AS1, NUCB2, NUCKS1, NUCLEOLIN, NUDC, NUDCD1, NUDCD2, NUDCD3, NUDT1, NUDT16-DT, NUDT16L1, NUDT17, NUDT18, NUDT19,
NUDT2, NUDT21, NUDT22, NUDT4, NUDT6, NUDT7, NUDT8, NUDT9, NUF2, NUFIP1, NUFIP2, NUMA1, NUMBL, NUP133, NUP153, NUP155, NUP188, NUP205, NUP210, NUP210L, NUP214, NUP35, NUP37, NUP42, NUP43,
NUP50, NUP50-DT, NUP54, NUP58, NUP62, NUP85, NUP88, NUP93, NUP93-DT, NUP98, NUPR1, NUSAP1, NUTF2, NUTM1, NUTM2A-AS1, NUTM2B-AS1, NVL, NXF1, NXN, NXPH1, NXT1, NXT2, NYAP1, OARD1, OAT,
OAZ1, OAZ2, OAZ3, OBSCN, OBSCN-AS1, OBSL1, OCEL1, OCIAD1, OCRL, ODAD1, ODAD3, ODAD4, ODC1, ODF2, ODF2-AS1, ODR4, OFD1, OGA, OGDH, OGDHL, OGFOD1, OGFOD2, OGFOD3, OGFR, OGFR-AS1,
OGG1, OGT, OIP5, OIP5-AS1, OLA1, OLFM2, OLFML3, OPA1, OPA3, OPLAH, OPN1SW, OPN3, OPRL1, OR4G3P, OR51B2, OR51B4, OR51B6, OR7E47P, ORAI1, ORAI2, ORAI3, ORC1, ORC2, ORC3, ORC4,
ORC5, ORC6, ORMDL1, ORMDL2, ORMDL3, OSBP2, OSBPL10, OSBPL11, OSBPL3, OSBPL5, OSBPL6, OSBPL8, OSBPL9, OSCAR, OSCP1, OSER1, OSER1-DT, OSGEP, OSGEPL1, OSGEPL1-AS1, OSGIN1, OSGIN2, OSMR, OSR2, OST4,
OSTM1, OTOP2, OTUB1, OTUD4, OTUD5, OTUD6B, OTUD6B-AS1, OTUD7B, OTULIN, OTULIN-DT, OTX1, OVCA2, OXA1L, OXA1L-DT, OXLD1, OXNAD1, OXR1, OXSR1, OXTR, P2RX1, P2RX2, P2RX4, P2RX6, P2RY11, P2RY2,
P3H1, P3H3, P3H4, P4HA1, P4HA2, P4HB, P4HTM, PA2G4, PAAF1, PABPC1, PABPC1L, PABPC4, PABPN1, PABPN1L, PACRG, PACRGL, PACS1, PACS2, PACSIN1, PACSIN2, PACSIN3, PAF1, PAFAH1B1, PAFAH1B2, PAFAH1B3,
PAFAH2, PAGR1, PAH, PAICS, PAIP1, PAIP1P1, PAIP2, PAK1, PAK1IP1, PAK2, PAK4, PALB2, PALLD, PALM3, PALS1, PALS2, PAM, PAM16, PAN2, PAN3, PANK1, PANK1-AS1, PANK2, PANK3, PANK4,
PANO1, PANX2, PAOX, PAPOLA, PAPSS1, PAQR3, PAQR4, PAQR6, PAQR8, PAQR9, PAQR9-AS1, PARAIL, PARD3B, PARD6A, PARD6B, PARD6G-AS1, PARK7, PARL, PARLP1, PARLP2, PARN, PARP1, PARP10, PARP12, PARP14,
PARP16, PARP2, PARP3, PARP4, PARP9, PARPBP, PART1, PARVB, PASK, PATL1, PATL1-DT, PATL2, PATZ1, PAWR, PAWRP1, PAX6, PAX8, PAX8-AS1, PAX9, PAXBP1, PAXBP1-AS1, PAXIP1, PAXIP1-DT, PBK, PBLD,
PBRM1, PBX2, PBX3, PBX4, PC, PCBD1, PCBD2, PCBP1, PCBP1-AS1, PCBP2, PCBP3, PCBP4, PCCA, PCCB, PCDH1, PCDH9, PCDHB2, PCED1A, PCED1B, PCF11, PCGF1, PCGF2, PCGF3, PCGF3-AS1, PCGF3-AS2,
PCGF5, PCHILR, PCID2, PCIF1, PCK1, PCK2, PCLAF, PCM1, PCMT1, PCMTD1, PCMTD2, PCNA, PCNP, PCNT, PCNX1, PCNX3, PCNX4, PCNX4-DT, PCOLCE, PCOLCE-AS1, PCOLCE2, PCP2, PCSK1N, PCSK4, PCSK6,
PCSK6-AS1, PCSK7, PCSK9, PCTP, PCYOX1, PCYOX1L, PCYT1A, PCYT2, PDAP1, PDCD1, PDCD10, PDCD11, PDCD2, PDCD4, PDCD6, PDCD6IP, PDCD6IPP2, PDCL2, PDCL3, PDE11A, PDE1B, PDE3B, PDE4A, PDE4C, PDE4D,
PDE4D-AS1, PDE4DIP, PDE6D, PDE7A, PDE8A, PDE9A, PDF, PDGFA, PDGFA-DT, PDGFRB, PDHA1, PDHX, PDIA2, PDIA3, PDIA4, PDIA5, PDIA6, PDIK1L, PDK1, PDLIM1, PDLIM1P4, PDLIM2, PDLIM5, PDLIM7, PDPK1,
PDPR2P, PDS5A, PDS5B, PDSS1, PDSS2, PDXDC1, PDXDC2P, PDXDC2P-NPIPB14P, PDXK, PDXP, PDZD2, PDZD8, PDZD9, PEAK1, PEBP1, PEBP4, PECAM1, PECR, PEDS1, PEDS1-UBE2V1, PEF1, PELI1, PELI2, PELI3, PELO-AS1,
PELP1, PELP1-DT, PEMT, PEPD, PER1, PER2, PER3, PERP, PES1, PET100, PEX1, PEX10, PEX11A, PEX11B, PEX11G, PEX12, PEX13, PEX14, PEX16, PEX19, PEX26, PEX3, PEX6, PEX7, PFAS,
PFDN2, PFDN4, PFDN4P1, PFDN5, PFDN6, PFKFB2, PFKFB3, PFKFB3-AS1, PFKFB4, PFKL, PFKM, PFKP, PFN1, PFN1P2, PFN2, PFN4, PGAM1, PGAM2, PGAM5, PGAP1, PGAP2, PGAP3, PGAP4, PGAP6, PGBD1,
PGBD2, PGBD4, PGC, PGD, PGF, PGGHG, PGGT1B, PGK1, PGLS, PGLS-DT, PGM2L1, PGM3, PGP, PGPEP1, PGRMC2, PGS1, PHACTR2, PHACTR4, PHAF1, PHAX, PHB1, PHC1, PHC2, PHC3, PHETA2,
PHF1, PHF10, PHF11, PHF12, PHF13, PHF14, PHF19, PHF2, PHF20, PHF20L1, PHF21A, PHF23, PHF3, PHF5A, PHF7, PHF8, PHGDH, PHIP, PHKA1, PHKB, PHKG1, PHKG2, PHLDA1, PHLDA1-AS1, PHLDA2,
PHLDB1, PHLDB2, PHLDB3, PHLPP1, PHLPP2, PHOSPHO2, PHOX2A, PHPT1, PHRF1, PHTF1, PHTF2, PHYH, PHYHIPL, PHYKPL, PI4KA, PI4KAP2, PI4KB, PIAS1, PIAS2, PIAS3, PIAS4, PICALM, PICK1, PIDD1, PIERCE1,
PIERCE2, PIEZO1, PIEZO1-AS1, PIF1, PIGA, PIGB, PIGBOS1, PIGC, PIGF, PIGG, PIGH, PIGK, PIGL, PIGM, PIGO, PIGO-AS1, PIGP, PIGQ, PIGT, PIGU, PIGV, PIGW, PIGX, PIGZ, PIH1D1,
PIH1D2, PIK3C2A, PIK3C3, PIK3CA, PIK3CA-DT, PIK3CB, PIK3CD, PIK3IP1, PIK3R1, PIK3R2, PIK3R3, PIK3R4, PIKFYVE, PILRA, PILRB, PIM1, PIM3, PIMREG, PIN1, PIN1-DT, PIN4, PINK1, PINX1, PIP4K2A, PIP4K2B,
PIP4K2C, PIP4P2, PIP5K1A, PIP5K1B, PIP5KL1, PIPOX, PIR, PISD, PITHD1, PITPNA, PITPNA-AS1, PITPNB, PITPNC1, PITPNM1, PITPNM2, PITX1, PITX1-AS1, PIWIL2, PIWIL4, PJA2, PJVK, PKD1, PKD1P2, PKD1P4, PKD1P6,
PKD2, PKD2L2, PKDCC, PKHD1L1, PKIA, PKIG, PKLR, PKM, PKMYT1, PKN1, PKN2, PKN3, PKNOX1, PKP3, PKP4, PLA2G12A, PLA2G15, PLA2G4B, PLA2G4C, PLA2G4E-AS1, PLA2G6, PLAA, PLAAT3, PLAAT4, PLAAT5,
PLAG1, PLAGL1, PLAGL2, PLAUR, PLCB1-IT1, PLCB3, PLCD1, PLCD3, PLCD4, PLCE1, PLCG1, PLCG1-AS1, PLCH1, PLCH2, PLCL2, PLCXD1, PLD1, PLD3, PLD6, PLEC, PLEKHA1, PLEKHA2, PLEKHA5, PLEKHA6, PLEKHA8,
PLEKHA8P1, PLEKHB1, PLEKHF1, PLEKHF2, PLEKHG2, PLEKHG3, PLEKHG4, PLEKHG5, PLEKHG6, PLEKHH1, PLEKHH3, PLEKHJ1, PLEKHM2, PLEKHM3, PLEKHO1, PLEKHO2, PLGRKT, PLIN2, PLIN3, PLIN5, PLK1, PLK3, PLK4, PLLP, PLOD1,
PLOD2, PLOD3, PLP2, PLPBP, PLPP2, PLPP3, PLPP5, PLPP6, PLPPR2, PLPPR3, PLS1, PLS3, PLSCR1, PLSCR3, PLTP, PLXDC1, PLXDC2, PLXNA1, PLXNA3, PLXNB1, PLXNB2, PLXNB3, PLXND1, PMAIP1, PMEL,
PMF1, PMF1-BGLAP, PML, PMM1, PMPCA, PMPCB, PMS1, PMS2, PMS2CL, PMS2P4, PMS2P7, PMVK, PNCK, PNISR, PNKD, PNKP, PNLDC1, PNMA1, PNMA8A, PNMA8C, PNMT, PNN, PNN-AS1, PNO1, PNP,
PNPLA2, PNPLA4, PNPLA6, PNPLA7, PNPLA8, PNPO, PNPT1, PNRC1, PNRC1-DT, PNRC2, POC1A, POC1B-GALNT4, POC5, PODNL1, PODXL, PODXL2, POFUT1, POFUT2, POFUT3, POFUT4, POGK, POGLUT1, POGLUT2, POGLUT3, POGZ,
POLB, POLD1, POLD2, POLD3, POLD4, POLDIP2, POLDIP3, POLE, POLE2, POLE3, POLE4, POLG, POLG-DT, POLG2, POLH, POLI, POLK, POLL, POLM, POLN, POLR1A, POLR1B, POLR1C, POLR1E, POLR1F,
POLR1G, POLR1H, POLR1HASP, POLR2B, POLR2C, POLR2D, POLR2E, POLR2F, POLR2G, POLR2H, POLR2I, POLR2J, POLR2J3-UPK3BL2, POLR2J4, POLR2L, POLR2LP1, POLR2M, POLR3B, POLR3C, POLR3D, POLR3DP1, POLR3E, POLR3F, POLR3G, POLR3H,
POLR3K, POLRMT, POM121, POM121C, POMGNT1, POMGNT2, POMK, POMP, POMT1, POMT2, POMZP3, PON2, PON3, POP1, POP4, POP5, POP7, POPDC1, POPDC1-AS1, POPDC2, POR, POT1, POTEE, POU2AF1, POU2F1,
POU2F2, POU4F1, POU5F1P4, POU6F1, PPA1, PPA2, PPAN, PPAN-P2RY11, PPARA, PPARD, PPARG, PPARGC1B, PPAT, PPCDC, PPCS, PPDPF, PPEF1, PPFIA1, PPFIA2-AS1, PPFIA3, PPFIA4, PPFIBP2, PPHLN1, PPIA, PPIB,
PPIC, PPID, PPIE, PPIEL, PPIG, PPIH, PPIL2, PPIL3, PPIL4, PPIL6, PPIP5K2, PPM1A, PPM1B, PPM1D, PPM1E, PPM1F, PPM1G, PPM1H, PPM1K, PPM1K-DT, PPM1L, PPM1M, PPM1N, PPME1, PPOX,
PPP1CA, PPP1CB, PPP1CC, PPP1R10, PPP1R11, PPP1R12A, PPP1R12B, PPP1R12C, PPP1R13L, PPP1R14A, PPP1R14B, PPP1R14B-AS1, PPP1R14C, PPP1R15A, PPP1R16A, PPP1R16B, PPP1R2, PPP1R21, PPP1R26, PPP1R26P1, PPP1R27, PPP1R35, PPP1R35-AS1, PPP1R37, PPP1R3B,
PPP1R3C, PPP1R3D, PPP1R3E, PPP1R42, PPP1R7, PPP1R8, PPP1R9A, PPP1R9B, PPP2CA, PPP2CB, PPP2R1A, PPP2R1B, PPP2R2A, PPP2R2D, PPP2R3A, PPP2R3B, PPP2R3C, PPP2R5A, PPP2R5B, PPP2R5C, PPP2R5D, PPP2R5E, PPP3CB, PPP3CB-AS1, PPP3CC,
PPP3R1, PPP4C, PPP4R1, PPP4R2, PPP4R3A, PPP4R3B, PPP4R3B-DT, PPP5C, PPP5D1P, PPP6C, PPP6R1, PPP6R2, PPP6R3, PPRC1, PPT1, PPT2, PPT2-EGFL8, PPWD1, PQBP1, PRADC1, PRAF2, PRAG1, PRAME, PRAME-AS, PRANCR,
PRAP1, PRC1, PRC1-AS1, PRCD, PRCP, PRDM1, PRDM10, PRDM10-DT, PRDM11, PRDM15, PRDM16, PRDM4, PRDM6, PRDX1, PRDX2, PRDX3, PRDX5, PRDX6, PREB, PRELID1, PRELID3A, PREPL, PREX1, PRH1, PRH1-PRR4,
PRICKLE1, PRIM1, PRIMPOL, PRKAA1, PRKAB1, PRKAB1-AS1, PRKAB2, PRKACA, PRKACB, PRKAG1, PRKAG2, PRKAR1A, PRKAR1B, PRKAR1B-AS1, PRKAR1B-AS2, PRKAR2A, PRKAR2A-AS1, PRKAR2B, PRKCA, PRKCB, PRKCE, PRKCG, PRKCI, PRKCQ, PRKCQ-AS1,
PRKCSH, PRKCZ, PRKCZ-AS1, PRKD2, PRKD3, PRKD3-DT, PRKDC, PRKG1-AS1, PRKN, PRKRA, PRKRIP1, PRLH, PRM3, PRMT1, PRMT2IP, PRMT3, PRMT5, PRMT5-DT, PRMT6, PRMT7, PRNP, PROC, PROCA1, PRODH2, PRODHLP,
PROKR1, PROM1, PRORP, PRORSD1P, PROS1, PROSER1, PROSER2, PROSER3, PROX1, PROX1-AS1, PROZ, PRP4K, PRPF18, PRPF19, PRPF3, PRPF31, PRPF38A, PRPF38B, PRPF39, PRPF39-DT, PRPF4, PRPF40A, PRPF40B, PRPF6, PRPF8,
PRPS2, PRPSAP1, PRPSAP2, PRR11, PRR12, PRR14, PRR14L, PRR16, PRR22, PRR25, PRR29, PRR29-AS1, PRR3, PRR36, PRR4, PRR5, PRR5-ARHGAP8, PRR7, PRRC1, PRRC2A, PRRC2B, PRRC2C, PRRG2, PRRT1, PRRT2,
PRRT3-AS1, PRSS16, PRSS21, PRSS23, PRSS27, PRSS30P, PRSS36, PRSS48, PRTFDC1, PRUNE1, PRXL2A, PRXL2B, PRXL2C, PSAP, PSAT1, PSCA, PSD, PSD4, PSEN1, PSEN2, PSENEN, PSIP1, PSMA1, PSMA2, PSMA3,
PSMA3-AS1, PSMA4, PSMA5, PSMA6, PSMA7, PSMA8, PSMB1, PSMB10, PSMB3, PSMB4, PSMB5, PSMB6, PSMB7, PSMB8, PSMB9, PSMC1, PSMC2, PSMC3, PSMC3IP, PSMC4, PSMC5, PSMC6, PSMD1, PSMD11, PSMD12,
PSMD13, PSMD14, PSMD14-DT, PSMD2, PSMD3, PSMD4, PSMD5, PSMD6, PSMD6-AS1, PSMD7, PSMD7-DT, PSMD8, PSMD9, PSME1, PSME2, PSME3, PSME3IP1, PSME4, PSMF1, PSMG1, PSMG2, PSMG3, PSMG3-AS1, PSMG4, PSORS1C1,
PSPC1, PSPH, PSPN, PSRC1, PSTK, PSTPIP1, PSTPIP2, PTAR1, PTBP1, PTBP2, PTBP3, PTCD1, PTCD2, PTCD3, PTCH1, PTCH2, PTCHD4, PTDSS1, PTDSS2, PTEN, PTENP1, PTENP1-AS, PTGER1, PTGES2, PTGES2-DT,
PTGES3, PTGES3L, PTGES3L-AARSD1, PTGFRN, PTGR1, PTGR2, PTGR3, PTH2, PTH2R, PTHLH, PTK2, PTK2B, PTK6, PTK7, PTMA, PTMS, PTOV1, PTOV1-AS1, PTP4A1, PTP4A2, PTP4A3, PTPA, PTPDC1, PTPMT1, PTPN1,
PTPN11, PTPN12, PTPN13, PTPN14, PTPN18, PTPN2, PTPN23, PTPN23-DT, PTPN4, PTPN6, PTPN7, PTPN9, PTPRA, PTPRB, PTPRF, PTPRG, PTPRH, PTPRK, PTPRN, PTPRN2, PTPRO, PTPRS, PTPRU, PTRH2, PTRHD1,
PTS, PTTG1, PTTG1IP, PUDP, PUF60, PUM1, PUM2, PUM3, PURA, PURB, PUS1, PUS10, PUS7, PVR, PVT1, PWP1, PWWP2A, PWWP3A, PXDC1, PXK, PXMP2, PXN, PXN-AS1, PXT1, PYCARD-AS1,
PYCR1, PYCR2, PYCR3, PYDC1, PYGB, PYGL, PYGM, PYGO2, PYM1, PYROXD1, PYROXD2, PYURF, QARS1, QKI, QNG1, QPCTL, QPRT, QRFP, QRICH1, QRICH2, QRSL1, QRSL1P3, QSER1, QSOX1, QSOX2,
QTGAL, QTRT1, QTRT2, R3HCC1, R3HDM2, R3HDM2-DT, R3HDM4, R3HDML-AS1, RAB10, RAB11A, RAB11B, RAB11B-AS1, RAB11FIP1, RAB11FIP2, RAB11FIP3, RAB11FIP4, RAB12, RAB14, RAB15, RAB17, RAB17-DT, RAB18, RAB1A, RAB1B, RAB20,
RAB21, RAB22A, RAB23, RAB24, RAB26, RAB27A, RAB28, RAB29, RAB2A, RAB2B, RAB30, RAB30-DT, RAB31, RAB32, RAB33B, RAB33B-AS1, RAB35, RAB35-AS1, RAB36, RAB37, RAB3D, RAB3GAP2, RAB3IL1, RAB3IP, RAB3IP-DT,
RAB40B, RAB40C, RAB4A, RAB4A-AS1, RAB4B, RAB5A, RAB5B, RAB5C, RAB5IF, RAB6A, RAB7A, RAB8A, RAB9A, RABAC1, RABEP1, RABEP2, RABEPK, RABGAP1L, RABGAP1L-DT, RABGEF1, RABGEF1P1, RABGGTA, RABGGTB, RABIF, RABL2A,
RABL2B, RABL3, RABL6, RAC1, RAC1P9, RAC3, RACK1, RAD1, RAD17, RAD18, RAD21, RAD21-AS1, RAD23A, RAD23B, RAD50, RAD51, RAD51-AS1, RAD51C, RAD51D, RAD52, RAD54L, RAD9A, RAD9B, RADIL, RAE1,
RAET1E-AS1, RAET1K, RAF1, RAG1, RAI1, RAI1-AS1, RAI14, RALA, RALB, RALBP1, RALGAPA1, RALGAPA1P1, RALGAPB, RALGDS, RALY, RAN, RANBP1, RANBP10, RANBP2, RANBP3, RANBP3-DT, RANBP6, RANBP9, RANGAP1, RANGRF,
RAP1B, RAP1GAP, RAP1GDS1, RAP2A, RAP2B, RAP2C, RAP2C-AS1, RAPGEF1, RAPGEF2, RAPGEF3, RAPGEF5, RAPGEF6, RAPGEFL1, RAPH1, RARA, RARG, RARRES1, RARS1, RARS2, RASA1, RASA2, RASA3, RASAL2, RASAL2-AS1, RASD1,
RASGEF1A, RASGEF1B, RASGRF2, RASGRP1, RASGRP2, RASIP1, RASL10B, RASSF1, RASSF1-AS1, RASSF3, RASSF3-AS1, RASSF4, RASSF5, RASSF7, RAVER1, RAVER2, RB1, RB1CC1, RBAK, RBAK-RBAKDN, RBAKDN, RBBP4, RBBP5, RBBP6, RBBP7,
RBBP8, RBBP9, RBCK1, RBFA, RBFOX2, RBIS, RBKS, RBL1, RBL2, RBM10, RBM12, RBM12B, RBM12B-AS1, RBM12B-DT, RBM14, RBM14-RBM4, RBM15, RBM15-AS1, RBM15B, RBM17, RBM18, RBM19, RBM22, RBM23, RBM25,
RBM26, RBM26-AS1, RBM27, RBM27-POU4F3, RBM28, RBM3, RBM33, RBM33-DT, RBM34, RBM39, RBM4, RBM42, RBM43, RBM44, RBM45, RBM48, RBM4B, RBM5, RBM6, RBM7, RBM8A, RBMS1, RBMX, RBP4, RBP5,
RBPJ, RBPJL, RBPMS, RBSN, RBX1, RC3H1, RC3H1-DT, RCAN1, RCAN3, RCC1, RCC1L, RCC2, RCC2-AS1, RCC2P4, RCCD1, RCE1, RCHY1, RCL1, RCN1, RCN3, RCOR1, RCOR2, RCOR3, RDH10, RDH13,
RDH14, RDH5, RDX, REC8, RECQL, RECQL4, RECQL5, REDIC1, REEP2, REEP3, REEP4, REEP5, REEP6, REL, REL-DT, RELA, RELB, RELN, RELT, REPIN1, REPIN1-AS1, REPS1, RER1, RERE, RESF1,
REST, RETREG2, RETSAT, REV1, REV3L, REX1BD, REXO1, REXO2, REXO4, REXO5, RF02164, RFC1, RFC2, RFC4, RFC5, RFESD, RFFL, RFK, RFKP3, RFNG, RFT1, RFX1, RFX2, RFX3, RFX7,
RFXANK, RGL1, RGL2, RGL4, RGN, RGP1, RGS10, RGS12, RGS14, RGS16, RGS19, RGS3, RGS5, RGS9, RGS9BP, RHBDD1, RHBDD2, RHBDD3, RHBDF1, RHBDF2, RHBDL1, RHBG, RHEB, RHEBL1, RHNO1,
RHOA, RHOB, RHOBTB1, RHOBTB2-AS1, RHOBTB3, RHOC, RHOF, RHOG, RHOH, RHOQ, RHOT1, RHOT2, RHPN1, RHPN1-AS1, RHPN2, RIBC1, RIC1, RIC8A, RIC8B, RICTOR, RIDA, RIF1, RIGI, RIIAD1, RILP,
RILPL1, RIMKLB, RIMOC1, RIN1, RING1, RINL, RINT1, RIOK1, RIOK2, RIOK3, RIOX2, RIPK1, RIPK2, RIPOR1, RIPOR3, RIPPLY3, RIT1, RITA1, RLF, RLIG1, RMC1, RMDN1, RMDN2, RMDN3, RMI1,
RMI2, RMND1, RMND5A, RMND5B, RMP24, RMP64, RMRP, RN7SK, RN7SKP114, RN7SKP160, RN7SKP175, RN7SKP206, RN7SKP281, RN7SKP64, RN7SKP80, RN7SL141P, RN7SL15P, RN7SL160P, RN7SL168P, RN7SL2, RN7SL239P, RN7SL263P, RN7SL274P, RN7SL306P, RN7SL32P,
RN7SL370P, RN7SL381P, RN7SL382P, RN7SL413P, RN7SL434P, RN7SL444P, RN7SL45P, RN7SL471P, RN7SL472P, RN7SL473P, RN7SL510P, RN7SL521P, RN7SL525P, RN7SL535P, RN7SL559P, RN7SL574P, RN7SL600P, RN7SL614P, RN7SL644P, RN7SL653P, RN7SL657P, RN7SL65P, RN7SL698P, RN7SL732P, RN7SL743P,
RN7SL751P, RN7SL76P, RN7SL784P, RN7SL798P, RN7SL801P, RN7SL81P, RN7SL832P, RNA5S12, RNA5SP129, RNA5SP132, RNA5SP146, RNA5SP155, RNA5SP174, RNA5SP18, RNA5SP19, RNA5SP195, RNA5SP203, RNA5SP21, RNA5SP242, RNA5SP243, RNA5SP245, RNA5SP260, RNA5SP278, RNA5SP283, RNA5SP295,
RNA5SP305, RNA5SP33, RNA5SP34, RNA5SP340, RNA5SP37, RNA5SP378, RNA5SP379, RNA5SP393, RNA5SP395, RNA5SP450, RNA5SP528, RNA5SP530, RNA5SP74, RNA5SP85, RNA5SP88, RNASE11, RNASE4, RNASEH1, RNASEH1-DT, RNASEH1P1, RNASEH2C, RNASEK, RNASEK-C17orf49, RNASET2, RND1,
RND2, RNF10, RNF103, RNF103-CHMP3, RNF11, RNF111, RNF114, RNF115, RNF121, RNF123, RNF126, RNF13, RNF130, RNF138, RNF139, RNF139-DT, RNF14, RNF141, RNF144B, RNF145, RNF146, RNF149, RNF14P3, RNF14P4, RNF157,
RNF157-AS1, RNF166, RNF167, RNF168, RNF169, RNF170, RNF181, RNF182, RNF185, RNF187, RNF19A, RNF19B, RNF2, RNF20, RNF207, RNF213, RNF213-AS1, RNF214, RNF215, RNF216, RNF216P1, RNF217, RNF217-AS1, RNF220, RNF224,
RNF225, RNF227, RNF24, RNF25, RNF31, RNF32, RNF32-AS1, RNF32-DT, RNF34, RNF38, RNF4, RNF40, RNF41, RNF43, RNF44, RNF5, RNF6, RNF7, RNF8, RNFT1, RNFT1-DT, RNFT2, RNGTT, RNH1, RNPEP,
RNPEPL1, RNPS1, RNU1-103P, RNU1-109P, RNU1-125P, RNU1-129P, RNU1-38P, RNU1-39P, RNU1-91P, RNU11, RNU12, RNU2-13P, RNU2-15P, RNU2-17P, RNU2-2, RNU2-37P, RNU2-39P, RNU2-63P, RNU4-1, RNU4-2, RNU4-40P, RNU4-46P, RNU4-49P, RNU4ATAC, RNU4ATAC18P,
RNU5A-1, RNU5B-1, RNU5D-1, RNU5E-1, RNU5E-6P, RNU6-1, RNU6-1020P, RNU6-1025P, RNU6-1026P, RNU6-1043P, RNU6-1055P, RNU6-1081P, RNU6-1083P, RNU6-1095P, RNU6-1098P, RNU6-1141P, RNU6-1143P, RNU6-1164P, RNU6-1188P, RNU6-118P, RNU6-1223P, RNU6-1238P, RNU6-1240P, RNU6-1251P, RNU6-1256P,
RNU6-1262P, RNU6-1266P, RNU6-1279P, RNU6-1280P, RNU6-1282P, RNU6-1306P, RNU6-1330P, RNU6-1333P, RNU6-137P, RNU6-194P, RNU6-199P, RNU6-2, RNU6-203P, RNU6-223P, RNU6-237P, RNU6-238P, RNU6-260P, RNU6-26P, RNU6-288P, RNU6-28P, RNU6-302P, RNU6-323P, RNU6-387P, RNU6-395P, RNU6-398P,
RNU6-407P, RNU6-42P, RNU6-430P, RNU6-433P, RNU6-450P, RNU6-466P, RNU6-48P, RNU6-517P, RNU6-519P, RNU6-522P, RNU6-531P, RNU6-541P, RNU6-548P, RNU6-549P, RNU6-597P, RNU6-645P, RNU6-661P, RNU6-681P, RNU6-693P, RNU6-7, RNU6-724P, RNU6-731P, RNU6-757P, RNU6-786P, RNU6-790P,
RNU6-8, RNU6-80P, RNU6-824P, RNU6-826P, RNU6-856P, RNU6-859P, RNU6-875P, RNU6-881P, RNU6-885P, RNU6-890P, RNU6-9, RNU6-92P, RNU6-946P, RNU6ATAC, RNU6ATAC18P, RNU6ATAC27P, RNU7-1, RNU7-113P, RNU7-124P, RNU7-125P, RNU7-127P, RNU7-134P, RNU7-18P, RNU7-20P, RNU7-27P,
RNU7-47P, RNU7-63P, RNVU1-14, RNVU1-15, RNVU1-2, RNVU1-2A, RNVU1-31, RNVU1-33, RNVU1-4, RNVU1-6, RNY1, RNY1P13, RNY1P16, RNY3, RNY3P15, RNY4, RNY4P10, RNY4P34, RNY4P37, RO60, ROBO1, ROBO2, ROCK1P1, ROCK2, ROGDI,
ROM1, ROMO1, ROPN1L, ROR2, RORA, RORA-AS1, RP2, RPA1, RPA3, RPAIN, RPAP1, RPAP3, RPE, RPF2, RPGR, RPGRIP1L, RPH3AL, RPH3AL-AS1, RPL10, RPL10A, RPL11, RPL11P3, RPL12, RPL13, RPL13A,
RPL13P5, RPL14, RPL15, RPL17, RPL17-C18orf32, RPL18, RPL18A, RPL18AP2, RPL18AP9, RPL19, RPL21, RPL21P10, RPL21P100, RPL21P122, RPL21P4, RPL21P43, RPL22, RPL22L1, RPL23, RPL23A, RPL23AP11, RPL23AP5, RPL23AP7, RPL23AP79, RPL23AP82,
RPL23AP92, RPL24, RPL26, RPL26L1, RPL26L1-AS1, RPL26P10, RPL26P6, RPL27, RPL27A, RPL28, RPL29, RPL3, RPL30, RPL31, RPL31P7, RPL32, RPL32P27, RPL32P29, RPL32P32, RPL34, RPL34-DT, RPL34P21, RPL34P24, RPL34P5, RPL35,
RPL36, RPL36A, RPL36A-HNRNPH2, RPL36AL, RPL36AP27, RPL36P12, RPL37, RPL37A, RPL37A-DT, RPL38, RPL39, RPL39L, RPL4, RPL41, RPL5, RPL6, RPL7, RPL7A, RPL7AP16, RPL7AP6, RPL7AP82, RPL7L1, RPL8, RPL8P5, RPL9,
RPL9P14, RPLP0, RPLP1, RPLP2, RPN1, RPN2, RPP14, RPP25, RPP25L, RPP38, RPP38-DT, RPP40, RPPH1, RPRD1A, RPRD1B, RPRD2, RPS10, RPS10-NUDT3, RPS10P15, RPS10P26, RPS11, RPS11P5, RPS12, RPS12P20, RPS12P29,
RPS12P31, RPS12P6, RPS12P7, RPS13, RPS13P3, RPS14, RPS15, RPS15A, RPS15AP11, RPS15AP12, RPS15AP6, RPS16, RPS17, RPS18, RPS19, RPS19BP1, RPS2, RPS20, RPS21, RPS21-DT, RPS21P1, RPS23, RPS24, RPS24P5, RPS25,
RPS26, RPS26P22, RPS27A, RPS27AP12, RPS27AP8, RPS27L, RPS28, RPS29, RPS2P29, RPS2P50, RPS2P8, RPS3, RPS3A, RPS3AP12, RPS3AP3, RPS4X, RPS4XP16, RPS5, RPS6, RPS6KA1, RPS6KA2, RPS6KA3, RPS6KA4, RPS6KA5, RPS6KB1,
RPS6KB2, RPS6KC1, RPS6KL1, RPS6P16, RPS7, RPS8, RPS9, RPSA, RPSAP31, RPSAP52, RPTOR, RPUSD1, RPUSD3, RPUSD4, RRAGA, RRAGC, RRAGC-DT, RRAS2, RRBP1, RREB1, RRM1, RRM2, RRM2B, RRN3, RRP1,
RRP12, RRP15, RRP1B, RRP36, RRP7A, RRP7BP, RRP9, RRS1, RRS1-DT, RSAD1, RSAD2, RSBN1, RSBN1L, RSC1A1, RSF1, RSKR, RSL1D1, RSL24D1, RSPH1, RSPH1-DT, RSPH14, RSPH3, RSPH4A, RSPH6A, RSPRY1,
RSRC1, RSRC2, RSRP1, RTBDN, RTBDN-AS1, RTCA, RTCB, RTEL1, RTEL1-TNFRSF6B, RTF1, RTF2, RTKN, RTKN2, RTL10, RTL8A, RTN2, RTN3, RTN4, RTN4IP1, RTN4R, RTN4RL2, RTRAF, RTTN, RUBCN, RUFY1,
RUFY2, RUFY3, RUNDC1, RUNDC3A, RUNX2, RUSC1, RUSC1-AS1, RUSF1, RUSF1-DT, RUVBL1, RUVBL1-AS1, RUVBL2, RWDD1, RWDD2A, RWDD2B, RWDD3, RWDD3-DT, RWDD4, RXRA, RXRB, RXYLT1, RYK, RYR1, S100A10, S100A11,
S100A16, S100A2, S100A4, S100PBP, SAAL1, SAC3D1, SACK1A, SACK1A-AS1, SACK1D, SACK1E, SACK1G, SACK1H, SACM1L, SAE1, SAFB, SAFB2, SALL1, SAMD10, SAMD11, SAMD11P1, SAMD13, SAMD15, SAMD3, SAMD4A, SAMD4B,
SAMD8, SAMM50, SAMMSON, SANBR, SAP130, SAP18, SAP25, SAP30, SAP30-DT, SAP30BP, SAP30L-AS1, SAPCD1, SAPCD2, SAR1A, SAR1B, SARAF, SARM1, SARS2, SART1, SART3, SASH1, SAT1, SAT1-DT, SAT2, SATB2,
SATB2-AS1, SAV1, SAXO1, SAXO2, SAXO3, SAXO4, SAYSD1, SBDS, SBDSP1, SBF1, SBF2, SBF2-AS1, SBNO1, SBNO1-AS1, SBNO2, SC5D, SCAANT1, SCAF1, SCAF11, SCAF4, SCAF8, SCAI, SCAMP2, SCAMP3, SCAMP4,
SCAMP5, SCAND1, SCAND3, SCAND3-AS1, SCAP, SCARB1, SCARB2, SCARF1, SCARF2, SCARNA13, SCARNA17, SCARNA2, SCARNA21B, SCARNA22, SCARNA4, SCARNA7, SCCPDH, SCFD1, SCFD2, SCG5, SCGN, SCIRT, SCLT1, SCLY, SCMH1,
SCMH1-DT, SCN1B, SCN9A, SCNN1A, SCNN1D, SCNN1G, SCO1, SCO2, SCP2, SCRIB, SCRN2, SCRN3, SCUBE2, SCUBE3, SCX, SCYL1, SCYL2, SDAD1P1, SDC1, SDC2, SDC3, SDC4, SDCBP, SDCBP2, SDCBP2-AS1,
SDCCAG8, SDE2, SDF2, SDF2L1, SDF4, SDHA, SDHAF1, SDHAF2, SDHAF3, SDHAP1, SDHAP2, SDHB, SDHC, SDHD, SDK1, SDR39U1, SEC11A, SEC11C, SEC13, SEC14L1, SEC14L2, SEC14L5, SEC16A, SEC22A, SEC22B,
SEC22C, SEC23A, SEC23A-AS1, SEC23B, SEC23IP, SEC24A, SEC24B, SEC24B-AS1, SEC24C, SEC24D, SEC31A, SEC31B, SEC61A1, SEC61A2, SEC61B, SEC61G, SEC61G-DT, SEC62, SEC63, SECISBP2, SECISBP2L, SECTM1, SEH1L, SEL1L, SEL1L3,
SELENOF, SELENOH, SELENOI, SELENON, SELENOO, SELENOOLP, SELENOP, SELENOS, SELENOW, SEMA3B, SEMA3F, SEMA3G, SEMA4B, SEMA4C, SEMA4G, SEMA6A-AS1, SEMA6B, SEMA7A, SENP1, SENP3, SENP5, SENP6, SENP7, SENP8, SEPHS1,
SEPHS1P6, SEPSECS, SEPTIN1, SEPTIN10, SEPTIN11, SEPTIN2, SEPTIN5, SEPTIN7, SEPTIN7-DT, SEPTIN7P1, SEPTIN7P12, SEPTIN7P13, SEPTIN7P2, SEPTIN7P6, SEPTIN7P9, SEPTIN8, SEPTIN9, SEPTIN9-DT, SERAC1, SERBP1, SERF2, SERGEF, SERHL2, SERINC2, SERINC3,
SERINC4, SERINC5, SERP1, SERPINA1, SERPINA11, SERPINA3, SERPINA5, SERPINA6, SERPINA7, SERPINB1, SERPINB6, SERPINB9, SERPINE1, SERPINF1, SERPINF2, SERPINH1, SERPINI1, SERTAD1, SERTAD2, SERTAD3, SERTAD3-AS1, SESN1, SESN2, SET, SETD1A,
SETD1B, SETD2, SETD3, SETD4, SETD5, SETD6, SETD9, SETDB1, SETDB2, SETMAR, SETX, SEZ6, SEZ6L2, SF1, SF3A1, SF3A2, SF3A3, SF3B1, SF3B2, SF3B3, SF3B4, SF3B5, SF3B6, SFI1, SFPQ,
SFR1, SFSWAP, SFT2D1, SFT2D2, SFT2D3, SFTA2, SFXN1, SFXN2, SFXN4, SFXN4P1, SFXN5, SGCE, SGF29, SGK1, SGK2, SGK3, SGMS1, SGO1, SGO2, SGPL1, SGPP1, SGSM2, SGSM3, SGTA, SGTB,
SH2B1, SH2B2, SH2B3, SH2D2A, SH2D3A, SH2D5, SH2D6, SH2D7, SH3BGR, SH3BGRL3, SH3BP1, SH3BP2, SH3BP5-AS1, SH3BP5L, SH3D19, SH3GL1, SH3GLB1, SH3GLB2, SH3PXD2A, SH3TC1, SH3YL1, SHANK1, SHANK2, SHARPIN, SHB,
SHBG, SHC1, SHC2, SHC4, SHCBP1, SHF, SHFL, SHH, SHISA5, SHKBP1, SHLD1, SHLD2, SHLD3, SHMT1, SHMT2, SHOC2, SHOX2, SHPK, SHPRH, SHQ1, SHROOM1, SHTN1, SIAE, SIAH1, SIAH2,
SIDT2, SIGIRR, SIGLEC10, SIK2, SIK3, SIKE1, SIL1, SIN3A, SIN3B, SINHCAF, SIPA1, SIPA1L1, SIPA1L3, SIRAL1, SIRAL2, SIRPA, SIRT1, SIRT2, SIRT3, SIRT5, SIRT6, SIRT7, SIVA1, SIX1, SIX4,
SIX5, SKA2, SKA3, SKI, SKIC2, SKIC3, SKIC8, SKIDA1, SKIL, SKOR1-AS1, SKP1, SKP2, SLA2, SLAIN2, SLBP, SLC10A3, SLC10A5, SLC10A7, SLC11A2, SLC12A2, SLC12A2-DT, SLC12A4, SLC12A5, SLC12A5-AS1, SLC12A6,
SLC12A7, SLC13A3, SLC13A4, SLC13A5, SLC15A4, SLC16A1, SLC16A14, SLC16A3, SLC16A6, SLC17A5, SLC17A7, SLC17A9, SLC18B1, SLC19A1, SLC19A2, SLC1A4, SLC1A5, SLC20A1, SLC20A2, SLC22A15, SLC22A20P, SLC22A23, SLC22A3, SLC22A4, SLC22A5,
SLC23A2, SLC24A1, SLC25A1, SLC25A10, SLC25A11, SLC25A12, SLC25A13, SLC25A14, SLC25A16, SLC25A17, SLC25A19, SLC25A20, SLC25A21, SLC25A22, SLC25A23, SLC25A24, SLC25A25, SLC25A26, SLC25A27, SLC25A28, SLC25A29, SLC25A3, SLC25A30, SLC25A32, SLC25A33,
SLC25A34, SLC25A35, SLC25A36, SLC25A37, SLC25A39, SLC25A4, SLC25A40, SLC25A42, SLC25A43, SLC25A44, SLC25A45, SLC25A46, SLC25A48, SLC25A5, SLC25A5-AS1, SLC25A51, SLC25A6, SLC25A6P3, SLC26A1, SLC26A10P, SLC26A11, SLC26A2, SLC26A6, SLC27A1, SLC27A2,
SLC27A4, SLC27A5, SLC29A1, SLC29A2, SLC29A3, SLC29A4, SLC2A1, SLC2A1-DT, SLC2A10, SLC2A11, SLC2A13, SLC2A3, SLC2A4, SLC2A4RG, SLC2A8, SLC2A9, SLC30A1, SLC30A3, SLC30A5, SLC30A6, SLC30A6-DT, SLC30A7, SLC30A9, SLC31A1, SLC31A2,
SLC32A1, SLC33A1, SLC33A2, SLC34A1, SLC34A3, SLC35A2, SLC35A3, SLC35A4, SLC35A5, SLC35B1, SLC35B2, SLC35B3, SLC35B4, SLC35C1, SLC35D1, SLC35D2, SLC35E1, SLC35E2B, SLC35E3, SLC35E4, SLC35F5, SLC35F6, SLC35H1, SLC36A1, SLC36A4
